Organism: Gallus gallus
Source: miEAA, miRBase Chromosomes precursor

microRNAs (1):
gga-mir-7478

microRNA set: AADN04001939.1
